Regulation of Cellular Response to Oxidative Stress (GO:1900407)
Homo sapiens, Enrichr library GO Biological Process 2026

Set type: genes annotated to a Gene Ontology biological process
Resource: http://www.geneontology.org/

Genes (11):
- ABCD1 (ATP binding cassette subfamily D member 1)
- AIFM2 (AIF family member 2, ferroptosis suppressor)
- ALOX5 (arachidonate 5-lipoxygenase)
- BMP7 (bone morphogenetic protein 7)
- DHFR (dihydrofolate reductase)
- FBLN5 (fibulin 5)
- GCH1 (GTP cyclohydrolase 1)
- NFE2L2 (NFE2 like bZIP transcription factor 2)
- PINK1 (PTEN induced kinase 1)
- PRKN (parkin RBR E3 ubiquitin protein ligase)
- SLC25A14 (solute carrier family 25 member 14)
